microRNA set: AAAGUCA
Species: Arabidopsis thaliana
Database: miEAA, miRBase Seed family mature

microRNAs (1):
ath-miR864-3p
